# neural nucleus development

Organism: Mus musculus
Source: Gene Ontology annotations
Aspect: biological process
Evidence codes: IEA electronic annotation; IMP mutant phenotype

The biological process whose specific outcome is the progression of a neural nucleus from its initial condition to its mature state. A neural nucleus is an anatomical structure consisting of a discrete aggregate of neuronal soma.

Genes annotated directly (3):
- Hoxb2 (homeobox B2): acts upstream of or within, IMP (results in development of facial nucleus) PMID:9012503
- Phox2a (paired-like homeobox 2a): involved in, IEA
- Phox2b (paired-like homeobox 2b): involved in, IEA

Further genes annotated to more specific terms (25):
- Aldh1a3 (aldehyde dehydrogenase family 1, subfamily A3)
- Arx (aristaless related homeobox)
- Ascl1 (achaete-scute family bHLH transcription factor 1)
- Atf2 (activating transcription factor 2)
- Bcl2 (B cell leukemia/lymphoma 2)
- Cacna1a (calcium channel, voltage-dependent, P/Q type, alpha 1A subunit)
- Cdk5r1 (cyclin dependent kinase 5, regulatory subunit 1)
- Cdk5r2 (cyclin dependent kinase 5, regulatory subunit 2)
- Chrnb2 (cholinergic receptor nicotinic beta 2 subunit)
- Fgf2 (fibroblast growth factor 2)
- Fgfr3 (fibroblast growth factor receptor 3)
- Foxp2 (forkhead box P2)
- Grin3a (glutamate receptor ionotropic, NMDA3A)
- Hoxa1 (homeobox A1)
- Hoxb1 (homeobox B1)
- Kcnc1 (potassium voltage gated channel, Shaw-related subfamily, member 1)
- Kcne1 (potassium voltage-gated channel, Isk-related subfamily, member 1)
- Kirrel3 (kirre like nephrin family adhesion molecule 3)
- Large1 (LARGE xylosyl- and glucuronyltransferase 1)
- Nfib (nuclear factor I/B)
- Nkx2-1 (NK2 homeobox 1)
- Pitx2 (paired-like homeodomain transcription factor 2)
- Scrib (scribbled planar cell polarity)
- Sec24b (SEC24 homolog B, COPII coat complex component)
- Slc4a7 (solute carrier family 4, sodium bicarbonate cotransporter, member 7)

Identifier: GO:0048857
Parent terms: is a animal gross anatomical part developmental process
Child terms with annotated genes: locus ceruleus development (1); superior olivary nucleus development (2); trigeminal sensory nucleus development (4); trigeminal motor nucleus development (1); abducens nucleus development (1); hypoglossal nucleus development (1); cochlear nucleus development (4); vestibular nucleus development (3); facial nucleus development (3); caudate nucleus development (1); putamen development (1); globus pallidus development (3); substantia nigra development (2); subthalamic nucleus development (1); nucleus accumbens development (1); lateral geniculate nucleus development (1); retrotrapezoid nucleus development (1)
